GO term: polynucleotide 5'-phosphatase activity
Species: Rattus norvegicus
Database: Gene Ontology annotations
Description: Catalysis of the reaction: a 5'-phosphopolynucleotide + H2O = a polynucleotide + phosphate.
Identifier: GO:0004651
Parent terms: is a phosphatase activity
Child terms with annotated genes: mRNA 5'-diphosphatase activity (1); mRNA 5'-triphosphate monophosphatase activity (1)
Aspect: molecular function
Evidence codes: IBA biological aspect of ancestor; IEA electronic annotation; ISO sequence orthology; ISS sequence or structural similarity

Genes annotated directly (2):
- Dusp11 (dual specificity phosphatase 11): enables, ISS; IBA; ISO
- Rngtt (RNA guanylyltransferase and 5'-phosphatase): enables, IEA; ISO

Further genes annotated to more specific terms (1):
- Dxo (decapping exoribonuclease)
